GO term: choline O-acetyltransferase activity
Species: Danio rerio
Database: Gene Ontology annotations
Description: Catalysis of the reaction: acetyl-CoA + choline = acetylcholine + CoA.
Identifier: GO:0004102
Parent terms: is a O-acetyltransferase activity
Aspect: molecular function
Evidence codes: IBA biological aspect of ancestor; IEA electronic annotation

Genes annotated directly (2):
- chata (choline O-acetyltransferase a): enables, IEA; IBA
- chatb (choline O-acetyltransferase b): enables, IEA
